Organism: Sus scrofa
Source: Gene Ontology annotations
Aspect: biological process
Evidence codes: IEA electronic annotation

Genes annotated directly (1):
- DMGDH (dimethylglycine dehydrogenase): involved in, IEA

GO term: choline catabolic process
The chemical reactions and pathways resulting in the breakdown of choline (2-hydroxyethyltrimethylammonium), an amino alcohol that occurs widely in living organisms as a constituent of certain types of phospholipids and in the neurotransmitter acetylcholine.
Identifier: GO:0042426
Synonyms: choline breakdown; choline catabolism; choline degradation
Parent terms: is a choline metabolic process; is a biogenic amine catabolic process
